Organism: Rattus norvegicus
Source: Reactome, Enrichment Map gene sets
Note: members projected from human orthologs

Genes (34):
- Lipk (lipase, family member K)
- Dsp (desmoplakin)
- Stfa2l3 (stefin A2-like 3)
- Ppl (periplakin)
- Klk12 (kallikrein related-peptidase 12)
- Casp14 (caspase 14)
- Evpl (envoplakin)
- Dsg4 (desmoglein 4)
- Spink6 (serine peptidase inhibitor, Kazal type 6)
- Dsg1 (desmoglein 1)
- Tgm1 (transglutaminase 1)
- Lipn (lipase, family member N)
- Pkp4 (plakophilin 4)
- Dsg3 (desmoglein 3)
- Pkp1 (plakophilin 1)
- Jup (junction plakoglobin)
- Dsc3 (desmocollin 3)
- Sprr3 (small proline-rich protein 3)
- Klk8 (kallikrein related-peptidase 8)
- Spink5 (serine peptidase inhibitor, Kazal type 5)
- Pkp3 (plakophilin 3)
- Dsg2 (desmoglein 2)
- Dsc2 (desmocollin 2)
- Klk14 (kallikrein related-peptidase 14)
- Lipm (lipase, family member M)
- Klk5 (kallikrein related-peptidase 5)
- Klk13 (kallikrein related-peptidase 13)
- Pkp2 (plakophilin 2)
- Dsc1 (desmocollin 1)
- Rptn (repetin)
- Cela2a (chymotrypsin like elastase 2A)
- Cdsn (corneodesmosin)
- Perp (p53 apoptosis effector related to PMP22)
- Kazn (kazrin, periplakin interacting protein)

Pathway: Formation of the cornified envelope
Identifier: R-RNO-6809371.1
